Cerebrospinal fluid leak
Homo sapiens, Enrichr library Rare Diseases AutoRIF ARCHS4 Predictions

Set type: genes associated with a disease
Resource: https://amp.pharm.mssm.edu/geneshot/

Genes (200):
ABCD1, ACP2, ACSL1, ADA2, ADGRE2, ADORA2A, AMPD3, ANXA11, AP5B1, APOBR, AQP9, ARAP1, ARHGAP31, ARHGEF10L, ARHGEF11, ARHGEF2, ARRB2, ARSA, BCL3, C1QA, C1QC, C1RL, C2, C3AR1, C5AR1,
CASP5, CCR1, CCR5, CCRL2, CD14, CD163, CD4, CD68, CEBPB, CFB, CHMP4B, CHST15, CLCN7, CREG1, CSF1R, CTDSP1, CTSA, CTSB, CTSD, CTSH, CTSS, CTSZ, CXCL16, CYBB, CYP27A1,
DENND5A, DHX58, DNM2, DRAM1, EFHD2, EHBP1L1, EHD1, ELF4, ELL, EMILIN2, FCGRT, FLVCR2, FOSL2, FURIN, GAA, GAK, GM2A, GNAI2, GNS, GPR84, GRAMD1A, GRINA, GRN, H6PD, HCK,
HELZ2, HEXB, HK3, HLA-A, ICAM1, IFI30, IFNGR2, IGF2R, IL10RA, IL13RA1, IL17RA, IL6R, ISY1-RAB43, ITGAM, ITGAX, ITM2B, KCNQ1, LAMP1, LAPTM5, LGALS9, LILRB2, LILRB3, LILRB4, LILRB5, LITAF,
LRP1, LRP10, LYN, MAN2B1, MAPKAPK2, METRNL, MGAT1, MINK1, MMP19, MOB3C, MPEG1, MVP, MYO9B, NADK, NAGLU, NCF2, NFKB2, NINJ1, NPL, NUCB1, OGFR, OGFRL1, OSCAR, PACSIN2, PFKFB3,
PIK3AP1, PIK3R5, PILRA, PLAUR, PLEKHM2, PLEKHO2, PNPLA6, PPARD, PPP1R18, PRKCD, PSAP, PTAFR, RAB20, RAB35, RAB5C, RAB7B, RAPGEF1, RASSF4, RELB, RNF19B, RPS6KA1, RXRA, SBNO2, SDF4, SECTM1,
SELENOP, SIGLEC1, SIGLEC9, SIRPA, SLC15A3, SLC2A6, SLC38A10, SLC43A2, SLC66A2, SLCO2B1, SPHK1, SPI1, SPSB1, SQOR, SRC, STAB1, STAT6, STK40, STX11, SUSD6, TBC1D2B, TCIRG1, TEP1, TFE3, TGFB1,
TGOLN2, THEMIS2, TICAM1, TLN1, TLR2, TLR8, TMBIM1, TMEM127, TNFAIP2, TNFRSF14, TNFRSF1A, TNFRSF1B, TNIP1, TNS3, TOM1, TPCN1, TPP1, TRIM25, TYMP, UNC93B1, VASP, VSIG4, WDR81, ZC3H12A, ZNF710
